PMC6031111-40478 2018 555 MOESM5 ESM.xlsx-C9ALS Cerebellum UP-GeneID
Homo sapiens, Enrichr library Rummagene signatures

Study: PMC6031111
Set type: gene sets mined from supplementary tables of open-access papers
Resource: https://rummagene.com/

Labelled up (194):
OSMR, COL1A2, BAG3, WFDC10A, IGFBP2, HOXA4, DES, GSN, TTR, ZC3HAV1, KCNE4, SNX3, TAGLN2, CLIC6, FCGBP, FXR1, BCL6B, HSPA5, ALDH1L1, COL14A1, PF4, SHOX2, RFTN1, DNAJB1, TMBIM1,
ICAM1, HOPX, CD44, APLNR, CLIC4, S100A9, SCARA3, WWTR1, CHI3L1, SULF1, DNAJA1, AKR1C3, MMRN2, VIM, PF4V1, VWA5A, H2AC8, PDPN, TNFRSF10D, HSPA1L, HSPG2, IL36R, MTHFD2, WFDC10B, APOL6,
SLC3A2, TGFBI, PARD3, STOM, HSP90AB1, HELB, ANXA1, SLC12A7, HSP90B1, HOXC10, AKR1C1, MGST1, SERPINH1, OXTR, NQO1, CLU, ANKRD37, HSPA1B, PLIN2, ITGB3, KLHDC8A, FOXL2, HSPE1, HSPH1, ASAP3,
TNFRSF1A, JMJD6, PYGL, BBOX1, HOXB6, SECTM1, IFITM2, BGN, ACSL5, NEK6, YBX3, GADD45A, IFITM3, ITM2C, SERPINA1, FAM167B, FOLR1, TNFRSF10C, SLC13A4, TNS1, PDIA4, SLC9A9, CNN3, GNG12, CHORDC1,
HSP90B2P, TAGLN, IL1R1, SRPX2, TNFRSF10A, HSPB1, MSN, SLCO4A1, SUGT1, HSP90AA1, HOXC11, MANF, TAP1, CPNE8, HOXC13, TMEM79, DMRT3, RNF144B, DNAJA4, KIAA0040, PRICKLE2, GDF10, FKBP4, CDKN1A, MRPL18,
KCNJ8, CP, TBX3, C1RL, CD59, SPR, PLBD1, SQOR, TNFRSF10B, PLOD1, FOXJ1, CGAS, TGFBR3, PDLIM1, CFAP57, MGP, XBP1, CCT3, PRDM13, LRP10, JPH2, ISLR, TPST1, RAB39A, HSP90AA4P,
TMEM176B, STIP1, SLC4A2, ITGB4, DEDD2, SLPI, C1S, PXDC1, PYCR1, DNAJB4, HOXD8, P4HA1, MNDA, MRPS6, MAOB, AHSA1, SPACDR, CRYAB, ITGA5, H2AC4, OGN, AKR1C2, SERPINA3, CASP7, PCBD1,
HSPD1, TUBA1C, LMAN2L, COL4A1, S1PR4, UBE2L6, AKR1C4, CALR, PYHIN1, CACYBP, HSPA1A, TNFRSF11B, TLR4, C1R, ADCY2, PRLR, HSP90AB3P, BST2, HMOX1
